Organism: Xenopus tropicalis
Source: Gene Ontology annotations
Aspect: molecular function
Evidence codes: IEA electronic annotation

Genes annotated directly (2):
- tex47 (testis expressed 47): enables, IEA
- LOC100497111 (testis-expressed protein 47): enables, IEA

GO term: blue light photoreceptor activity
The function of absorbing and responding to electromagnetic radiation with a wavelength of approximately 400-470nm. The response may involve a change in conformation.
Identifier: GO:0009882
Parent terms: is a photoreceptor activity
